MYB
Homo sapiens, miEAA, miRTarBase mature

microRNAs (24):
- hsa-miR-105-5p
- hsa-miR-215-5p
- hsa-miR-429
- hsa-miR-192-5p
- hsa-miR-150-5p
- hsa-miR-195-5p
- hsa-miR-200c-3p
- hsa-miR-423-3p
- hsa-miR-150-3p
- hsa-miR-34c-5p
- hsa-miR-106a-5p
- hsa-miR-34b-5p
- hsa-miR-107
- hsa-miR-155-5p
- hsa-miR-16-5p
- hsa-miR-200a-3p
- hsa-miR-103a-3p
- hsa-miR-200b-3p
- hsa-miR-34a-5p
- hsa-miR-198
- hsa-miR-15a-5p
- hsa-miR-193b-3p
- hsa-miR-424-5p
- hsa-miR-503-5p
